# WDR61

Organism: Homo sapiens
Source: miEAA, NPInter precursor

microRNAs (2):
- hsa-mir-1301
- hsa-mir-29c
